monoatomic cation transmembrane transport
Canis lupus familiaris, Gene Ontology annotations

The process in which a monoatomic cation is transported across a membrane. Monatomic cations (also called simple cations) are positively charged ions consisting of exactly one atom.

Identifier: GO:0098655
Parent terms: is a monoatomic cation transport; is a monoatomic ion transmembrane transport
Child terms with annotated genes: cobalt ion transport (2); mercury ion transport (1); iron ion transmembrane transport (13); copper ion transmembrane transport (6); nickel cation transmembrane transport (1); sodium ion transmembrane transport (132); cadmium ion transmembrane transport (4); calcium ion transmembrane transport (174); manganese ion transmembrane transport (5); zinc ion transmembrane transport (29); potassium ion transmembrane transport (155); proton transmembrane transport (163); silver ion transmembrane transport (1); magnesium ion transmembrane transport (16)
Aspect: biological process
Further genes annotated only to more specific terms: 552
Evidence codes: IBA biological aspect of ancestor; IEA electronic annotation

Genes annotated directly (1):
- CNGA1 (cyclic nucleotide gated channel subunit alpha 1): involved in, IEA; IBA

Genes annotated directly: involved in, IEA (53):
P2RX3 TRPM2 MCOLN1 SLC5A1 TMEM63B BEST2 KCNU1 SLC29A4 P2RX2 AQP1 ABCC8 TRPM4 PKD1L1 CHRNB2 CALHM3 ATP13A3 SLC41A3 ATP13A5 TMEM150C CATSPER1 PIEZO1 A0A8I3P142 P2RX1 ATP13A2 TMEM63C
P2RX6 CALHM4 SLC47A1 SLC30A9 GRIN2A PKD2L1 GRIN2C CNGA3 CATSPER4 TMEM63A ROMO1 P2RX5 ZACN TRPM8 P2RX4 CALHM5 CATSPER2 CALHM6 GRIN2D PKD1L3 MCOLN3 ATP13A1 SLC5A4 CALHM1 TRPM3
MCOLN2 ATP13A4 P2RX7

Genes annotated directly: involved in, IBA; IEA (8):
- CNGA2 (cyclic nucleotide gated channel subunit alpha 2)
- CNGA4 (cyclic nucleotide gated channel subunit alpha 4)
- CNGB1 (cyclic nucleotide gated channel subunit beta 1)
- CNGB3 (cyclic nucleotide gated channel subunit beta 3)
- TRPM1 (transient receptor potential cation channel subfamily M member 1)
- TRPM5 (transient receptor potential cation channel subfamily M member 5)
- TRPM6 (transient receptor potential cation channel subfamily M member 6)
- TRPM7 (transient receptor potential cation channel subfamily M member 7)
